Organism: Sus scrofa
Source: Gene Ontology annotations
Aspect: biological process
Evidence codes: IEA electronic annotation

Genes annotated directly (1):
- SPATA18 (spermatogenesis associated 18): involved in, IEA

GO term: positive regulation of cardiolipin metabolic process
Any process that activates or increases the frequency, rate or extent of cardiolipin metabolic process.
Identifier: GO:1900210
Synonyms: activation of cardiolipin metabolism; positive regulation of cardiolipin metabolism; up regulation of cardiolipin metabolic process; up regulation of cardiolipin metabolism; up-regulation of cardiolipin metabolic process; up-regulation of cardiolipin metabolism
Parent terms: is a regulation of cardiolipin metabolic process; is a positive regulation of phospholipid metabolic process
Regulates: positively regulates cardiolipin metabolic process
